Gene list: Abnormal Vertebrae Development MP:0005225
Species: Mus musculus
Database: Enrichr library MGI Mammalian Phenotype Level 4 2024
Set type: genes associated with a phenotype
Resource: http://www.informatics.jax.org/

Genes (27):
Bmper Cbfb Col2a1 Dchs1 Dll3 Eif2ak3 Fat4 Fosl2 Foxc1 Hes7 Lfng Lrp6 Meox1 Mesp2 Nell1 Nkx3-2 Npr3 Pax1 Pds5b Prickle1 Psen1 Qrfpr Ror2 Rpl38 Tbx18
Tbx6 Tulp3
